oleic acid binding
Canis lupus familiaris, Gene Ontology annotations

Binding to oleic acid, the 18-carbon monounsaturated fatty acid (9Z)-octadec-9-enoic acid.

Identifier: GO:0070538
Parent terms: is a long-chain fatty acid binding
Aspect: molecular function
Evidence codes: IEA electronic annotation

Genes annotated directly (1):
- SCP2 (sterol carrier protein 2): enables, IEA
